Organism: Homo sapiens
Source: Probes & Drugs

Targets (5):
- PARP1 (poly(ADP-ribose) polymerase 1): biochemical pActivity 6.05
- PARP15 (poly(ADP-ribose) polymerase family member 15): biochemical pActivity 6.64
- PARP2 (poly(ADP-ribose) polymerase 2): biochemical pActivity 6.22
- TNKS (tankyrase): cellular pActivity 6.7
- TNKS2 (tankyrase 2): biochemical pActivity 7.62; cellular pActivity 7.62

Compound: TIQ-A
